ARAP1 (Homo sapiens): relations recorded in curated interaction databases

ARAP1 interacts with APP (BioGRID) [PMID 21832049]; ARIH2 (IntAct/BioGRID/HPRD) [PMID 16169070]; ARPC3 (IntAct/BioGRID/HPRD) [PMID 16169070]; CAPZA1 (BioGRID) [PMID 33961781]; CAPZA2 (IntAct/BioGRID) [PMID 26186194, 28514442, 33961781]; CAPZB (BioGRID) [PMID 33961781, 35271311]; CCNF (BioGRID) [PMID 36114006]; CDC42 (BioGRID) [PMID 32203420]; CRK (IntAct/BioGRID) [PMID 31980649, 33961781]; DNAJB6 (BioGRID) [PMID 35271311]; EEF1AKMT3 (BioGRID) [PMID 33961781]; FGFR3 (IntAct/BioGRID/HPRD) [PMID 16169070]; FPR2 (IntAct/BioGRID) [PMID 28514442, 33961781]; GRB2 (IntAct/BioGRID) [PMID 19380743, 21706016, 28514442, 31980649, 33961781]; HMGXB4 (IntAct/BioGRID) [PMID 26496610]; HNRNPL (BioGRID) [PMID 28611215]; INPP5D (BioGRID) [PMID 21275903]; KCTD12 (BioGRID) [PMID 21275903]; NCK1 (BioGRID) [PMID 33961781]; NCK2 (IntAct/BioGRID) [PMID 26186194, 28514442, 33961781]; NTRK1 (BioGRID) [PMID 25921289]; PRKN (BioGRID) [PMID 35256949]; PSD3 (BioGRID) [PMID 21275903]; RAC1 (BioGRID) [PMID 32203420]; RIGI (BioGRID) [PMID 32513696].
ARAP1 interacts with RPL9 (BioGRID) [PMID 35831314]; RPL9P7 (BioGRID) [PMID 35831314]; RPL9P8 (BioGRID) [PMID 35831314]; SH3KBP1 (IntAct/BioGRID) [PMID 19531213, 21275903, 28514442, 29589748, 31980649, 32969198 and 1 more]; SHC1 (BioGRID) [PMID 19380743]; SMAD4 (BioGRID) [PMID 31932471]; SNW1 (IntAct/BioGRID) [PMID 20467437]; SORBS3 (BioGRID) [PMID 33961781]; TAB1 (IntAct/BioGRID) [PMID 21900206]; TES (BioGRID) [PMID 21275903]; TIPARP (BioGRID) [PMID 35439318]; TNFRSF10A (IntAct) [PMID 18165900]; TNFRSF10B (IntAct) [PMID 18165900]; TOP3B (BioGRID) [PMID 35748872]; TP53BP1 (BioGRID) [PMID 21275903]; TRIM25 (BioGRID) [PMID 29117863]; TRIM67 (BioGRID) [PMID 36215168]; UBASH3B (IntAct/BioGRID) [PMID 19380743]; UBC (IntAct) [PMID 26496610]; UBXN6 (BioGRID) [PMID 33961781]; VCAM1 (IntAct/BioGRID) [PMID 19738201]; WAPL (BioGRID) [PMID 21275903]; XRCC6 (IntAct/BioGRID/HPRD) [PMID 16169070]; ZRANB1 (BioGRID) [PMID 35944360].